Set: negative regulation of activin receptor signaling pathway
Species: Homo sapiens
Database: Harmonizome dataset GO Biological Process Annotations
Description: Any process that stops, prevents, or reduces the frequency, rate or extent of the activity of any activin receptor signaling pathway. (Gene Ontology, GO_0032926)
Link: http://amigo.geneontology.org/amigo/term/GO:0032926
Set type: biological process
Association: gene-biological process associations from curated gene annotations
Measurement: association by literature curation

Genes (10):
ACVR1, CER1, DACT2, DAND5, FST, FSTL3, LEMD3, MAGI2, SKI, SYNJ2BP
